TC-A 2317 hydrochloride
Homo sapiens, Probes & Drugs

Targets (5):
- AURKA (aurora kinase A): cellular pActivity 8.92
- AURKB (aurora kinase B): biochemical pActivity 7.0
- FYN (FYN proto-oncogene, Src family tyrosine kinase): biochemical pActivity 7.55
- SRC (SRC proto-oncogene, non-receptor tyrosine kinase): biochemical pActivity 7.58
- YES1 (YES proto-oncogene 1, Src family tyrosine kinase): biochemical pActivity 7.62
